Set: GOBP_RESPONSE_TO_YEAST
Species: Homo sapiens
Database: MSigDB 2026.2.Hs, GO biological process
Description: response to yeast
Exact source: GO:0001878

Members (11):
CLEC6A, CLEC7A, NPY, PLCG2, ANG, TAC1, APP, CAMP, VIP, CALCA, CRK
